WICH complex
Homo sapiens, Gene Ontology annotations

An ISWI complex that contains an ATPase subunit of the ISWI family (specifically SNF2H in mammals, which contain two ISWI homologs) and WSTF (Williams Syndrome Transcription Factor). WICH plays roles in regulation of RNAP I and III transcription and in DNA replication and repair.

Identifier: GO:0090535
Parent terms: is a ISWI-type complex
Aspect: cellular component
Evidence codes: IBA biological aspect of ancestor; IDA direct assay; IEA electronic annotation

Genes annotated directly (2):
- SMARCA5 (SNF2 related chromatin remodeling ATPase 5): part of, IDA PMID:16514417
- BAZ1B (bromodomain adjacent to zinc finger domain 1B): part of, IDA PMID:16514417; IEA; IBA
